# ZNF667 (zinc finger protein 667)

Organism: Homo sapiens
Source: ChEA3 tissue library, urinary
Content: genes co-expressed with the factor in samples of this tissue

Co-expressed genes (300):
SNTN, PDE6A, RP11-484L7.2, CCL28, CFL1P1, NMUR1, CCDC30, TTC34, LHFPL5, RP11-169L17.3, C12orf76, KIAA0825, LCN15, BP-21201H5.1, INO80C, SH2D6, CTD-2554C21.2, OLA1P3, SHC4, SERPINA10, ACSF3, ZFP14, PCDHGA8, ALG11, GALR1,
CDK4P1, BNIP3P37, WTIP, ZNF675, CORIN, HNRNPA1P54, CCDC125, ZNF470, GSTO2, ZNF141, ZC3H8, ZNF835, CTCFL, EFCAB5, IGFL4, FGF13, AC000367.1, EFHC1, MPP4, RPL23AP82, INTU, CTD-2311M21.2, THUMPD1, ZNF26, CYB5R5,
ZNF506, KCNB1, CCDC122, C2orf81, DELEC1, ALPK1, ZNF426, TTC7B, PPP5D1P, RP11-455G16.1, SPATA6L, CFAP107, TOGARAM2, DNAH12, KLRD1, CFAP69, ZNF429, ZNF37BP, ZDHHC15, KIN, CYP1A2, WHAMMP2, ZNF670-ZNF695, MYCBPAP, KCNJ6,
MYH7B, SLC25A53, ERVW-1, ATXN3, AL354822.1, C4BPB, GVQW1, ZNF562, NOPCHAP1, MYLK3, CFLAR, TMC2, WHAMMP3, TEX9, SLFN12L, PRDM7, AL023806.1, MTRFR, SHISA9, ZSCAN30, STK33, RP11-124L9.2, HELB, HLA-L, ZNF487,
RP11-157K17.5, L3MBTL1, NXNL2, OPRM1, RP5-1000K24.2, KIAA2012, DYNAP, SAG, CLN5, ZC3H11D, ZNF37A, ZNF519, CEP89, CCDC144A, POU5F2, KIR3DX1, ZNF568, ZNF493, AC008072.1, ZNF571, SLC24A4, NCMAP, EFCAB6, ZNF549, CEP43,
GOLGA2P5, TCP10L3, ZNF268, CLLU1, PCDHA4, PODNL1, RP11-111M22.2, KIAA1328, RP11-15G8.1, ZNF471, PLEKHD1, RP11-848G14.5, RP11-99A14.1, MOGAT3, AC073333.1, RPAP2, CSMD3, ZNF788P, OR7D2, TMEM236, ALG9, ASTN2, TPH2, CYB5R4, C2orf92,
GADL1, CRYBB2P1, RNFT2, ZNF333, ADGB, AL136097.1, CDKL5, RP1-76C18.1, CFAP92, LINC02898, ZNF347, NEGR1, ZNF774, SCART1, MYO18A, PINLYP, AP4S1, NWD1, SNX29P2, BRWD1, LCLAT1, CHRM5, ZNF660, AKR1B15, CCDC62,
UNC80, SLC25A45, PGBD2, ZNF585A, ASB3, SLC4A8, CCDC57, TIGD1, TRABD2A, CCDC169, C8orf34, KATNAL2, ZNF44, ABCA9, RP11-74M13.4, CNKSR3, RP11-386I23.1, FRK, ZNF814, RP11-307A17.2, KCNV1, EPPIN, SLC22A20P, USP29, FAM228B,
USP8, OPHN1, CA5B, CFAP221, WFDC1, SLC27A1, PDZD7, ZNF542P, KIF6, RFTN1P1, MLANA, REDIC1, ABCC9, MRNIP, SFT2D2, CASS4, AC004813.1, COL19A1, GK5, PARP15, ZNF200, NDE1P2, SRGAP1, LRRC74B, CTD-2542C24.2,
RIPPLY3, FAM241A, FAM186A, LRCH3, OPRD1, ADAMTSL3, ZNF785, KCNA7, CPLX4, CSPG4P12, GFOD2, MIPOL1, AC009060.1, C12orf60, TCAF2, ZNF844, KYNU, NAIP, GIPR, ARHGAP28, CCNB3P1, XKR4, PXMP4, NPFFR1, ANKRD20A3P,
KCNE4, ARL10, ZNF225, TECRL, HTRA4, VPS53, WDPCP, ODF2L, SRD5A1, RP11-10O17.1, OR51E2, RP11-9J18.1, ZNF250, HTN1, FAM47E, SLC27A5, SULT1B1, NIBAN3, HTN3, ZNF611, SLC11A1, TMEM212, TRAPPC3L, SLC30A4, SCAI,
RP11-15J10.8, WBP2NL, KBTBD12, H2AZP4, LLPH, P2RX4, ARHGEF9, TMEM182, ZNF665, DIP2A, FADS6, PATE4, AC004076.7, SPATA17, KPNA5, CYP46A1, LGALS14, ANKRD20A19P, ARSG, ZNF264, LTO1, SPTLC3, DDHD1, ZNF430, TSPAN19
